Organism: Homo sapiens
Source: Probes & Drugs

Targets (9):
- ALDH1A1 (aldehyde dehydrogenase 1 family member A1): biochemical pActivity 4.45
- DNAB: biochemical pActivity 4.46
- KDM4E (lysine demethylase 4E): biochemical pActivity 4.6
- LMNA (lamin A/C): biochemical pActivity 7.65
- MAPT (microtubule associated protein tau): biochemical pActivity 4.85
- NPC1 (NPC intracellular cholesterol transporter 1): biochemical pActivity 5.5
- RAB9A (RAB9A, member RAS oncogene family): biochemical pActivity 5.4
- RAD51 (RAD51 recombinase): biochemical pActivity 4.79
- SMN1 (survival of motor neuron 1, telomeric): biochemical pActivity 4.45

Compound: PD231669
